# Fontaine progeroid syndrome

Organism: Caenorhabditis elegans
Source: Alliance of Genome Resources disease annotations
Evidence codes: IEA electronic annotation

A progeroid syndrome that is characterized by poor growth, abnormal skeletal features, and distinctive craniofacial features with sagging, thin skin, and decreased subcutaneous fat suggesting an aged appearance that is most pronounced in infancy and improves with time and that has material basis in heterozygous mutation in the SLC25A24 gene on chromosome 1p36.

Associated genes (1):
- F17E5.2 (putative calcium-binding mitochondrial carrier F17E5.2): implicated via orthology, IEA based on SLC25A24 (Hsa)

Identifier: DOID:0051067
Synonyms: Congenital Progeroid Syndrome, Petty Type; CRANIOFACIAL DYSOSTOSIS, HYPERTRICHOSIS, HYPOPLASIA OF LABIA MAJORA, DENTAL AND EYE ANOMALIES, PATENT DUCTUS ARTERIOSUS, AND NORMAL INTELLIGENCE; Craniofacial dysostosis, patent ductus arteriosus, hypertrichosis, hypoplasia of labia majora, dental and eye anomalies; Fontaine Progeroid Syndrome; FPS; GCM syndrome
Parent terms: is a patent ductus arteriosus; is a progeria; is a hypertrichosis; is a Growth Disorders; is a Multiple Abnormalities; is a Craniofacial Abnormalities
